microRNA set: histone H4K12 acetyltransferase activity (GO:0043997)
Species: Mus musculus
Database: miEAA, GO Annotations indirect mature

microRNAs (16):
- mmu-miR-124-3p
- mmu-miR-136-5p
- mmu-miR-190a-5p
- mmu-miR-223-3p
- mmu-miR-297a-5p
- mmu-miR-340-5p
- mmu-miR-344d-3p
- mmu-miR-344e-3p
- mmu-miR-381-3p
- mmu-miR-410-3p
- mmu-miR-425-5p
- mmu-miR-466l-3p
- mmu-miR-467b-5p
- mmu-miR-467e-5p
- mmu-miR-467h
- mmu-miR-539-3p
